Tityus cerroazul: curated Gene Ontology annotations
Source: UniProt-GOA
Evidence codes: IDA direct assay

extracellular region (cellular component, GO:0005576)
- C0HLZ2 (Toxin Tce3): located in, IDA PMID:35024608
